Organism: Gallus gallus
Source: Gene Ontology annotations
Aspect: biological process
Evidence codes: IBA biological aspect of ancestor; IEA electronic annotation

Genes annotated directly (4):
- PIBPPDD4L (phospholipase C, delta 4): involved in, IBA
- PLCL1 (phospholipase C like 1): involved in, IBA
- PLCL2 (phospholipase C like 2): involved in, IEA; IBA
- SLC38A1 (solute carrier family 38 member 1): involved in, IEA

Further genes annotated to more specific terms (4):
- KIF5B (kinesin family member 5B)
- NALCN (sodium leak channel, non-selective)
- NPS (neuropeptide S)
- ZDHHC12 (zinc finger DHHC-type containing 12)

GO term: regulation of synaptic transmission, GABAergic
Any process that modulates the frequency, rate or extent of GABAergic synaptic transmission, the process of communication from a neuron to another neuron across a synapse using the neurotransmitter gamma-aminobutyric acid (GABA).
Identifier: GO:0032228
Parent terms: is a modulation of chemical synaptic transmission
Regulates: regulates synaptic transmission, GABAergic
Child terms with annotated genes: positive regulation of synaptic transmission, GABAergic (4)
